# TG(22:0/22:6(4Z,7Z,10Z,13Z,16Z,19Z)/22:2(13Z,16Z))

Organism: Homo sapiens
Source: Harmonizome dataset HMDB Metabolites of Enzymes
Set type: metabolite
Association: protein-metabolite associations by manual literature curation
Measurement: association by literature curation

Genes (34):
APOC3, CPT1B, DGAT1, PNLIP, MOGAT1, PLB1, MGLL, APOA5, DGAT2, LIPC, PNPLA4, LIPF, CES1, CETP, LIPE, MOGAT2, MOGAT3, LIPG, P4HB, CPT2, APOA1, PNLIPRP1, LPL, SLC27A1, CEL,
APOE, MTTP, APOA4, CPT1A, PNPLA3, APOB, LIPA, PNLIPRP2, CD36

Link: http://www.hmdb.ca/metabolites/HMDB46971
